Organism: Homo sapiens
Source: MSigDB 2026.2.Hs, GO biological process

Members (5):
- CPT1A (carnitine palmitoyltransferase 1A)
- CPT1B (carnitine palmitoyltransferase 1B)
- CPT2 (carnitine palmitoyltransferase 2)
- SLC25A20 (solute carrier family 25 member 20)
- THRSP (thyroid hormone responsive)

Gene list: GOBP_CARNITINE_SHUTTLE
carnitine shuttle
Exact source: GO:0006853
